Disease: Maxillary Sinus Squamous Cell Carcinoma
Species: Homo sapiens
Database: DisGeNET, all sources
UMLS: C1334647
Class: Neoplastic Process

Score below 0.1, mostly text-mined (24):
TP53, MIR874, EPHA7, FGF2, IFI27, LDHB, PNP, PPP1CA, PSMD9, TAPBP, VEGFA, TAGLN2, ZNRD2, DCTN6, KCNQ1OT1, TMED7, FSD1, FSD1L, TICAM2, MIR204, MIR375, TMED7-TICAM2, MICA, H3P23
